Transcription factor: TCF3 (transcription factor 3) (part 4 of 4)
Species: Homo sapiens
Database: TFLink, small- and large-scale evidence

Targets, continued:
BLVRA, ZNF821, ATXN1, SPTBN1, DTX1, TPM4, FGFR1, NPPC, TBC1D10B, CIPC, NCR3LG1, TESK1, SULT1C2, FES, PAM16, PHLPP1, ZHX1, RPL10, JADE2, ZNF775, NR2F6, STK26, TOMM70, ATG16L2, PVRIG,
INPP4B, PDCD6, IRF1, VGF, TIMM8B, BIRC7, C6orf136, KXD1, DOK1, FBXO22, SACM1L, CCDC33, FBN2, ABCC8, P2RX4, ZNF700, ZNF485, CD163L1, SREBF2, VPS13A, OSGEP, HABP4, RPS10-NUDT3, CDC42SE2, KATNAL2,
CPNE1, GAK, CLGN, RETREG3, NUMBL, PPP1R21, C1orf56, ATP2A2, STPG1, ZNF32, SLC25A10, GRIK5, SNRNP40, COPB1, NEK5, PDZK1IP1, RRP1B, ARC, FAR1, POLR1C, KIAA1549, LSR, GPX7, RGCC, USP37,
PALS2, ZBP1, KHDRBS3, BTBD3, CCL15-CCL14, ABRACL, FLT3LG, MAF1, ACAT1, PDRG1, DORIP1, CARHSP1, SAXO6, CDC42, NAA15, CNOT1, NASP, HACL2, ZSCAN2, LUC7L, TWF2, DLEU7, RNF167, RPL27A, LYSMD1,
ZNF189, FXYD1, ZNRD2, CDC42BPA, ARF6, VEGFA, RPLP0, DCAF10, GGT7, TRIR, ARHGEF9, LDHA, SORL1, DAP, AHSA2P, SEL1L2, ECHDC3, SETD1B, MISO1, ANKMY2, AQP1, CDR2L, ANGPTL4, TMSB10, GAL3ST4,
FAM111B, LSM5, MARVELD1, NOP2, CPXM1, TRMT10C, TTC23, VILL, KRT7, ADGRG5, RCE1, NTN1, TIA1, ALG13, IGLV3-27, EP400, PARP3, DNAJC4, ZNF630, RPL34, PABPC1L, PPARG, CLMP, CRIM1, RANGAP1,
LIPE, BRMS1, HSD17B7, VRK3, EXOC5, ESCO2, NFAM1, PUS1, RCBTB2, LRRC8E, PPIE, MZB1, ZNF141, TAF1C, CCDC28A-AS1, CFAP99, COMMD2, GTF2H1, IVD, ZC3H14, ANKH, SPINK4, KRT18, ZNF18, NSFL1C,
AGT, SIRT4, LDB1, ELAC2, SH2D1A, C5orf24, TNC, BRCA2, EIPR1, PPP2R2D, TRIM26, CRLF3, ERLEC1, VDR, UNC79, TNFRSF17, DCAF4, PANK4, LSM7, MLEC, CCL4L1, SCCPDH, CYFIP1, LCAT, NANP,
TRIM32, ARFRP1, WT1, CNOT8, UTS2B, STAT5A, STXBP4, VWA3B, SDHC, BCAT1, TGFB3, RPF1, FCRLA, MBTPS2, OGDHL, HINT1, DYM, SESN3, RPS13, LENG8, BGLAP, MVB12B, OPRL1, EGR3, ZMYM1,
HIBADH, ASH1L, ASXL1, DYRK3, CPOX, TXNDC15, RBM42, BRK1, GLIPR1L2, RAB20, FBXO16, KCNK6, ATP2C1, LCA5, ZNFX1, PPP1R1C, TIGD4, MPC1, CLDN10, ZNF565, PLA2G12A, SCT, TRAV8-4, EPHX3, LOXL1,
RANBP6, SELENON, MXI1, LRP3, ERAS, PLD3, BZW1, WASF1, WDFY1, PHTF2, RTKN, KLHL24, MORF4L2, PPCDC, DCST2, DAB1, SACK1A, NEK1, VCAN, LMBRD1, ALDH3B1, PSMA7, RANGRF, ZFP14, CCR1,
MTHFD2L, PEDS1, INO80E, CTSH, HAUS4, EEF2, SCGB3A1, POLR1B, KCNJ16, LCN6, BAG6, EPOR, UQCRB, FAM3C, ZC3H8, CLIP2, PUS3, ANKS6, SLC39A9, ELMOD2, GAPDH, TM4SF5, RNF114, ZNF136, SSH1,
ZFP1, DGAT2, KIDINS220, PGRMC2, SPRYD3, HAPLN2, TMEFF1, CWC25, ANO7, ATP6V1E1, MOSPD1, DNMT1, AOX1, ZNF582, TMEM184C, MST1, NCAPH2, MC4R, MRC2, IL1R1, FOXP1, GMFG, SPSB3, COG6, ZNF768,
POU3F1, OAS3, NDUFA2, HHIPL2, AIFM3, STAP1, TNS4, C1orf159, MND1, ANKIB1, FBXO15, MATK, KIAA0232, ERVK3-1, MTBP, SKA1, TIFA, CDK5R1, SLC35F1, ZNF12, FOXJ1, RPL37, TBC1D16, ANKRD33B, H2BC15,
PCK2, TM4SF19, HLCS, ZBTB14, AKIRIN2, EXPH5, CCN5, ZNF181, AGPAT2, CLDN14, UBA52, TRAJ23, UFM1, DDX6, CCDC85B, CLN6, TRBV27, KIAA0040, BAZ2B, GATM, DDX19A, DHX40, CREBBP, OIP5, USP25,
STK39, ARAP2, SETD4, GBX1, PROSER1, MBTD1, HNF4A, ST8SIA5, ZHX1-C8orf76, RMI2, TOP3B, TMED4, CAPN12, KDM4C, ULK4, AARSD1, IFT56, KLHL20, B4GALT5, KMT2C, C9orf78, DTD1, RCAN3, IDH1, ANXA2,
CFL1, ZC3HAV1, GALNT7, PA2G4, STARD4, NRARP, SP4, ELAPOR2, GAMT, SPIN4, MADCAM1, EVPL, GPR157, ZNF268, DGAT1, FUCA1, KRTAP5-5, MVD, NDFIP2, TRAJ50, AFG2B, PIGK, TNFRSF12A, CCDC85A, RAB6B,
SPATA13, TFDP2, CFAP299, PSAP, PNPLA7, SVOP, NCOR1, KIAA0586, BAP18, RASGRP3, SMARCAD1, COL14A1, SNX24, ICAM3, RNF11, SLAMF8, MTERF4, RABL3, TMED9, ARFGEF2, RAP1GDS1, ZNF85, CCT2, PGRMC1, HCLS1,
NCLN, SPTB, ANKRD52, SNTG2, ENSA, CDK11B, CCNJL, ZGPAT, STRN, THBS3, ACIN1, DENND4B, FAM53C, PI4KB, FARSB, CDH24, CYP26B1, THOC1, HRK, CALCOCO1, SRP68, TEAD3, RNPS1, NPL, ARHGEF4,
NSUN3, NIM1K, MCRS1, BPTF, MYO15B, SHB, SIN3B, ARRDC1, TMEM259, IFT22, PLOD2, SNU13, ADARB1, BUB1, MUC20, DHDDS, TASOR, SYN3, EFCAB5, ZNF28, ZNF275, FOXN4, FAM50A, TRIM2, SCAF1,
CNPPD1, SH3BGRL2, GGA2, ACOT11, ACOT7, PUM3, PPID, CCNDBP1, ZNF433, YJU2B, SIRT5, CA4, BHLHE23, ST7, GID4, OTOG, GABBR2, RBX1, MROH1, UBC, DIS3L2, EID2B, SGK1, AKAP7, SERPINE2,
EEF1B2, MIS18A, C1QTNF1, THYN1, IL16, RPS18, CDC5L, DDA1, VPS16, SLC12A2, CTSW, LOXL3, MARCO, ZNF407, ZBTB10, CSK, DSTN, TPGS2, MC1R, MOXD1, KIAA1958, EBF1, INTS13, KNCN, ZNF33B,
MARCHF7, SAP30L, CD81, VWA8, CSTA, ELF1, CCDC177, ANKRD30B, CCDC170, TACO1, PRR14, MTCH2, NFYB, NCAPD3, SESN1, JAML, TLR6, NABP2, PDCD1, NUMA1, MFAP1, VKORC1, PIGL, ZNF486, ATP5F1A,
DDX42, COMMD10, CD300LF, SEC24A, DPEP1, DERL3, LTBP1, MCM3, RER1, MBOAT7, USP41P, GPN3, CEP41, LITAF, CLDN23, PHF19, ZNF747, MGA, SOX30, CFAP410, FARSA, NUCB1, SRCAP, GANAB, TRA2B,
HSD11B2, RAMP1, KRTAP5-3, ANAPC2, NT5C, C5orf15, OTUD7A, ACAA1, PGBD3, AKNAD1, TP53INP1, MPIG6B, IGKV3-20, FOXP4, ZNF451, BRPF3, RSPRY1, IL17RB, TSTD1, SUCO, TFRC, ABHD5, DDX39B, MCM3AP, TRAJ32,
SNRK, GCFC2, CXCR5, ST6GALNAC2, TP53I3, DDR1, BCL9, PMFBP1, NAALADL1, PPP1R9B, TLE4, B3GALT6, ID3, PRR5-ARHGAP8, ZNF250, RP9, PPP1R35, ULBP2, SIVA1, CPAMD8, EIF4B, DMTN, PCBD2, OAT, MPC2,
TRIM27, COMTD1, MUC2, LRRFIP2, ZCCHC17, MYL6B, SMC4, STIL, GLCCI1, EHMT1, HEG1, PDE5A, CENPM, CD79B, ARAF, PODXL2, BEGAIN, ZACN, TTC7B, RAD51D, KCNH2, LACC1, SIKE1, ANKRD39, MAML1,
RING1, SPATA33, TOM1L2, CSNK1G1, SMIM35, CACNG1, APOL6, H2AC7, AFMID, LRRD1, AEN, PRDM10, QPRT, FTSJ3, RELA, SENP3-EIF4A1, PEX11A, TMEM145, SC5D, ERF, C10orf55, PTPRCAP, ZNF397, MRPL21, EIF4A3,
ZFP37, ZNF233, DUSP16, SLC44A4, H2AC6, IMP4, CHST1, FAM219A, AR, RSAD2, COX18, ATG4C, TNFAIP2, LSG1, JUN, STK17B, ANKRD18B, HRH1, FBXO17, GXYLT2, SMS, EHD3, PRKAA1, PRDM11, CDK13,
LPCAT1, SPI1, PRKAB1, ADM, PMPCB, SLC18B1, LRP5L, DIAPH1, YWHAZ, DHFR, HAMP, TTYH3, IQANK1, MCCC1, C1orf50, VPS11, SPAG7, RASGRP2, PPHLN1, OGA, LPIN3, POGLUT3, PDE8B, MET, PDP2,
POMP, GPAT4, GPR137C, PPP1R2, MARCKS, BMP7, RABEP2, SNX33, CEP162, INPP5D, ANKHD1, TOP1, KGD4, CSTF3, ALLC, LTBP2, FXYD2, RHOT1, RASA1, NTN4, FBXW5, YBEY, CCS, PARD6B, DOP1A,
WNT10B, SCRN1, KMT2A, SFSWAP, FMO5, TTLL12, NDUFS3, CXXC1, CCM2L, VSIG10, CCR7, JCAD, ZNF680, MAP3K5, ERN1, SEPTIN1, NECAP1, C2CD5, TMSB15B, MS4A14, WDR73, SP140L, CHIC2, PINX1, MAIP1,
TMED1, LRSAM1, UBE2Z, RELT, NPHP4, PURB, NELFCD, PHLDA3, ZNF185, PPA2, ETV4, SLC25A1, SIRPB2, LRAT, ABRAXAS2, ABCB9, MCAT, SPOP, SPMIP4, BLZF1, CPT1C, GPBAR1, SIDT2, ZDHHC7, C5orf34,
RO60, SIK3, PRRC2B, CSNK2B, GSTO2, PTDSS1, DDI2, IER5, MT-ND6, KLHDC3, RGL2, TLCD5, AQP11, FAM9B, PDE6B, STRAP, MIGA1, NBPF19, SLC25A28, USP49, SAA1, OSBPL2, PEAK3, TTLL7, PARP2,
HYCC2, SCAPER, TTLL1, LRRC41, NPR3, PRSS57, RPF2, CDK18, KIF20A, CBX7, RAB38, PECR, DLX1, H2AX, IDS, TOR2A, PTPRF, H2BC18, ITM2A, ATG16L1, LANCL2, YPEL4, DOCK6, IMMP2L, HELZ2,
TCFL5, GOLGA8A, ADCY1, PNKD, MDH1B, TLE5, DNPEP, PLEKHG3, CHCT1, SNX17, SLC22A11, CCDC78, PDZD7, PROC, SIPA1, PTPN11, ZC3H6, P4HA3, GOLIM4, DNAJB5, MTMR8, ARMC8, TTC9, DCUN1D2, MLH3,
FBXO41, COX11, IKBIP, NUP35, HTRA2, WDR47, THBS1, IRAK3, DNAAF9, CYB5A, FLT3, CD2BP2, TCHP, ERO1B, PHYKPL, AP5B1, HPS4, NEMF, SUSD3, SPDYA, MRFAP1L1, RPS3A, CEP57, H2AC12, TRBJ2-6,
ACRBP, ZNF195, CUL3, ZFR, LPAR5, PLAGL1, PLEKHA2, RGS5, PSMD7, CATSPERQ, SYNCRIP, SMARCE1, NACA, ABTB2, TP53, NRGN, GCN1, BARHL1, MRPS26, TUBGCP6, PPIG, SYNJ2, ERLN, KPNB1, PAOX,
NLGN1, ECRG4, ZBTB3, CPEB3, OBSCN-AS1, DCAF1, CCR8, CPSF2, ERCC4, SIPA1L2, ARID5B, PCED1A, CSDE1, CCL4, HPCAL4, PPP6R2, B3GALNT2, TSR3, NKX3-1, WDR12, CKAP5, ZNF224, DEGS1, KIF3B, GK5,
DYNLT1, PKN2, XPO7, SOD2, CST7, FAM90A1, ZNF45, WDR20, ADSL, GPR132, AGAP3, FBXW9, CEP89, TGDS, CNBP, LRIF1, LTC4S, RABGGTA, CLOCK, PLPBP, KCNN4, DYNC1I2, CDIP1, ZNF426, IGKV3D-11,
SCRT1, PRPH, RALGAPA1, SAXO4, CNNM3, TBC1D22A, CCDC87, RAB28, PILRB, HPS3, UBE2F-SCLY, NOL10, CYTL1, IGLV11-55, HDAC4, MYCN, CEP250, NDUFAF1, EHD2, APOBR, DTNBP1, LYRM4, LRRFIP1, TMEM41B, MAPK3,
CCDC142, KIAA1328, DNAJC7, STS, CXorf65, ZNF75D, KCTD5, OBSL1, TRAJ28, MSRB3, ACTN2, ETS1, WRAP53, HNRNPUL2, TMEM230, SLC37A2, OSCAR, ZBTB20, MNAT1, SPPL3, ZNF623, OLR1, DDX19B, MAD1L1, SLC7A4,
SNRPG, SENP3, CLEC4C, SHKBP1, THAP1, PNN, OASL, PBDC1, ZNF175, DRAP1, ASNSD1, CELF1, CSTF2T, AP3B2, AP1S3, PUS10, SSBP1, VAPA, NIBAN2, IL17RA, ELK4, AKAP3, GPT2, ENTREP1, TSFM,
PIP4K2B, U2AF1L4, DHRS9, EIF2B5, RASIP1, RAET1E, DNER, FMR1, ABL2, DENND2A, PPP1R12C, HEBP1, ELOA3DP, SWT1, PITPNM1, RPL8, RNF216, CEP85L, TEX10, ACP2, ZNF69, BCKDHB, RBM15, KRTAP5-4, ATN1,
VPS28, HSPD1, MTG2, FSTL3, RNFT1, SCRIB, AJM1, SLC11A2, COXFA4L3, USE1, SERPINB8, TRAPPC2L, AGPAT1, SLC35G6, HSPA1A, NSRP1, FAM120AOS, CYP2U1, EML4, TNFRSF6B, CRELD2, MGST3, EXOC3, KANK3, CLCN5,
CDC34, RYR1, TMEM60, RRP36, AKT2, ABLIM3, HTATIP2, GNA11, FTSJ1, GDI2, KLRC4-KLRK1, GSTCD, SH2D3C, MYCBPAP, DEMA1, XYLB, MILR1, STXBP3, CCDC116, RPRD1B, RNPC3, CAPZA1, RTEL1, PIR, CRTC1,
ZNF639, ASPH, DGKG, ZNHIT3, QDPR, USF3, TMEM205, GPR162, LRATD2, ENTPD4, CCNL1, PIK3C3, TYW3, KIAA1671, TAS1R1, ZFYVE27, TBL1X, TNFSF12, VTI1B, SIT1, STN1, SLC23A1, RPL18A, ZNF408, TRIM37,
SRPRB, CALR3, ASAH2B, PHF3, TNFRSF18, SLCO4A1, SLC38A3, PLAAT5, SCG5, GXYLT1, TCEA1, KCNJ11, GPNMB, IP6K2, CNPY3, GPATCH4, CERS6, TAF9B, LAMA3, PSMC4, ZNF439, PLEKHH1, ZNF235, GNA13, FBXL22,
GLIPR1, CCDC91, ETV6, SPPL2A, BCL2, MIA2, SPAG8, TRBJ2-1, ZFAND2B, GRK2, ZNF548, SALL3, KCNQ4, BRWD1, COPS3, BLM, CMTM1, MKKS, PXDC1, SLC14A1, CHRAC1, CPS1, PLAU, PPP2R5A, SLC10A7,
JSRP1, PLP2, SLC4A7, NDUFS1, SKA2, ZNF354B, FAM163B, HYI, TCP11L2, DYNLRB1, ITPR2, TMEM101, SMIM14, PSMA3, CLK1, TCF7L2, TMEM219, TRIM5, ARL5A, DCTN4, MEGF6, ITPKB, CLEC2B, ARMC9, MACO1,
PRPF3, DVL3, SNTG1, TMTC3, KCTD11, MTHFS, ATP5F1C, LHFPL1, RNGTT, BMP8A, TMEM17, B3GNT2, DCAF15, UFSP2, RAE1, MEST, SH3RF3, ANKRD10, SEC14L2, SRP72, RAB3GAP1, ARCN1, CORO1A, AP1G1, POLN,
DNAJB12, TINCR, SOCS3, STARD6, RGS19, NLN, NUBPL, CYP2E1, LTA4H, SNPH, MDP1, PRDM1, CERCAM, APEX1, ZCWPW1, MYO1B, FZD5, CDK5RAP3, DNAJC5, TADA2B, C5orf47, HOXA6, LYSMD2, ADAMTS14, ATXN2L,
QSOX2, CCNT2, DGLUCY, KIF20B, TMSB15A, IRAG2, APBB1, PON1, TRPC3, ZC3H10, LGALS3BP, SUMO1, OTUD4, MRGPRE, DSN1, ARSB, PHPT1, PTAR1, ZSWIM1, PRDX6, FAM234A, SMCO4, KAT5, PAIP2, SPON2,
SPG21, CTSD, NOP58, TRIM61, MMAB, KCMF1, ANK3, CD99, STRN3, EXOSC6, APPL1, GYPC, CEP20, BATF, MGAT2, C19orf47, GADD45GIP1, SEC14L6, SGF29, ZFPM1, HCK, FAM89B, MDN1, DHPS, FNDC1,
RPL12, DAZAP2, POLE3, TPK1, FBXO33, EIF5B, ANAPC10, JAK3, H2AZ2, VPS52, ERMAP, HIVEP2, ZNF223, CERS4, GSR, ZNF296, AGPAT5, ENTREP3, CARMIL3, NAAA, GPR88, SHARPIN, CALN1, SSRP1, IDH3B,
C19orf25, MAP2K2, ATP5MC3, C1orf232, DRC4, ELP3, ENTPD2, SRRM2, TIPE1, BNIP2, SLC9A7, MTCL2, MBOAT1, KDF1, APOOL, TLX2, CHID1, TRRAP, ZNF337, ZBTB17, TMEM170A, MXD3, DDX46, DAGLB, MLKL,
C17orf113, SH2D6, TRIM58, CD300H, VCPKMT, TRIP11, PHF12, ZNF689, TMEM74B, OSBPL7, MAD2L1BP, DNASE1L1, SYT17, SERTAD2, TNXB, SRP19, MPO, TRIM16, HEATR4, PI4K2A, KANK4, MYLIP, ELN, KANSL1, EPHA10,
MFAP4, ABHD14A, MIMS1, HNRNPF, NCKAP1, CNIH4, PAICS, PLAAT3, ISG20L2, CLCN2, SERPINB1, MPHOSPH6, CDAN1, POLR2M, POLD2, PIK3R5, ABCB8, VKORC1L1, TIMM13, ACTR6, SERPINB9, CCDC14, LSM12, TOMM5, TREM1,
FGFR1OP2, IGLV5-48, ME2, TOMM20, LTB, ECM2, UBE2D3, TLK2, PIWIL2, MTSS2, MRPL27, ADTRP, VAT1, DEPDC1, TEX2, ARHGEF1, MRRF, PRR15, FADD, LIM2, POLR3F, HHIP, MAN2B1, RHBDD1, RHOC,
ANKRD33, COPS5, MAP3K10, RTP3, LUC7L2, KLHL35, LHX3, MYO1G, CD99L2, ACACB, CPPED1, SPAG5, B3GLCT, SMARCA2, CDC42EP3, ADAM8, ANKRD13C, ACP1, ABLIM1, GCNT2, LGALS2, ZNF114, PAK4, EPHA3, ZBED8,
AP1M1, SMPD1, CD300LB, ASIC1, FZD9, CHCHD7, HTR1A, S100A7A, MAP3K12, EMC2, AHNAK, EFEMP2, DPF1, WDR81, FZD2, CLIC4, CTHRC1, YIPF1, FAM216A, DRC2, BBOF1, IQGAP1, PABIR3, FRRS1, ZNF468,
ICE1, PSMB3, STXBP6, PXT1, TUT4, ITGA5, ZNF736, UIMC1, MZT2B, GOPC, SNAPC1, PUM2, BTBD10, NBEAL1, GNG12, ZNF844, DCTN1, POLR2L, COQ10B, REV3L, MTMR2, BTNL3, ZNF592, GPER1, FCHO1,
LNPEP, PRRG4, WDR87, CTNNA2, INS, UCN2, MYO1A, GPATCH2L, ZNF789, UBXN7, ZNF628, RBAK-RBAKDN, SLC35B2, OR4D9, CYSRT1, TMUB1, RTCB, LCORL, MRPS34, MFSD11, CSF2RB, PTX3, CMIP, EPS8L2, PAFAH1B2,
PRKACA, HLA-F, MMACHC, UBTD2, SACK1H, GPR3, ARL3, SUN2, ANKS3, ASPDH, NAP1L5, WASHC4, CD300C, ITGAM, CALU, ROR2, CHD7, GALM, DEK, IGLV3-25, KCNMB4, CSRP1, VGLL4, SHROOM1, DISC1,
INKA2, ZNF528, MAML2, TRAK2, TBC1D9, ESYT1, H2BC26, PFDN1, MFSD8, NANOS3, ZNF850, PRPF38A, SEC24C, SEC24D, JPT1, TTC13, CCDC25, GNG10, TBCC, DPH6, PSENEN, FAM228B, HECTD1, ABHD14A-ACY1, CTNNAL1,
FAM24B, ASAP2, MEX3B, CTU2, PEX16, IL12B, ADAMTS6, NR1H3, SFMBT2, CAPS2, UPP1, EIF4G3, ENPP3, C1GALT1, SFT2D2, CISD2, ANKRD29, GADL1, FBXO2, COX6C, ACD, NUP210, FABP3, ABCA6, SPCS1,
RAC1, GRINA, ZFPM2, ZNF652, KCNE4, PATL2, KLHL32, SELL, CISD1, THSD4, ZNF197, MRPL51, GTPBP1, THAP6, RMDN3, RPS24, CARS1, SETD9, MAP3K2, ATP5PD, LHFPL2, TRBV6-6, GSN, CNPY4, RMND5B,
HADHB, GYG1, ADRA2B, SEMA4D, CNNM2, CMTM7, DBF4, ATP13A2, MRPS27, BBIP1, CEP131, WHAMM, CD38, ATP11A, AVIL, COX7A2, RELB, NCALD, PPP3CB, CDK20, ATP2A1, EEIG2, PCCB, CCDC51, ATP5MJ,
CYP51A1, HACL1, PMP22, CFDP1, ATP23, TNFRSF10D, SEC14L3, HTR6, GSTP1, PRPSAP2, SPHK2, MRPS31, ERH, TIGD5, AP5Z1, EMG1, GNAI1, SNTA1, METTL8, INTS1, EXOC8, GRIK4, TRAJ33, RIC8A, EGLN2,
WSB2, TBXAS1, ZNF385C, DYNLRB2, ZNF219, GAA, AKAP11, KLHDC2, TXNL4B, QRSL1, ACKR5, EIF2S2, TFDP1, SRCIN1, SV2B, CALML4, UBE2E3, SLC22A7, PLK1, FAM131C, CUL9, RPS5, TIPIN, C16orf86, SPATA6L,
NAP1L4, EPAS1, MARK4, METTL22, LCN10, PRUNE1, GCSAM, PLSCR3, CMSS1, CDC25A, KLHL14, DNAI3, PMM2, ZNF574, DDX28, EPHX1, NANOS1, VAV3, SACK1F, FAM20C, SEMA4G, CXCL6, SLC30A6, PALS1, RCOR3,
ELAVL3, MFSD6L, OTUD6B, DOCK10, ALDH16A1, EXT1, CEP170, ENTPD6, ATP5IF1, PHF1, MCL1, GATD1, SUB1, ZKSCAN2, DDB1, GIMAP8, TREX1, RNASEH1, HIBCH, NETO2, ZBTB9, ZNF57, NBPF1, PARPBP, SCAMP3,
ENO3, SEPTIN7, MPZL3, GNL1, RFLNA, GBE1, PEF1, POC1B, SOST, PPP1R10, PREX1, MTOR, TBC1D19, EBAG9, MOGS, PDP1, ENDOG, PTGR1, SEPTIN2, FAM167A, GP5, MYSM1, ANKRD40, WDR43, LCLAT1,
CEP57L1, GPRIN1, ECHDC1, NAPSA, WARS2, POFUT3, ZFP91-CNTF, SURF6, PLXNA3, HPF1, SKIC2, BTRC, TXN, EXOSC4, NME3, VPS4A, FGF20, INCA1, ABR, BCAR3, GIT1, FAU, ADAT2, PRX, RECQL5,
HOXC4, TSPAN5, CCDC117, ABHD12, NKRF, PEX3, PGGHG, SLC12A4, MBP, SATB1, ESS2, MAP1S, RUVBL1, DEPDC4, USP53, MCCC2, CCNB1, LTBR, PLEKHH3, SLC22A13, NCAPG, RRAS2, SLC16A2, HCST, DNAJB2,
ZNF217, RNF227, TFPT, RBM17, MRPL38, CLCN7, TRIM25, LILRB3, TTF1, SLF2, VAMP5, CEP72, KCTD16, SIGLECL1, STARD3NL, PLEKHF2, FAM133B, MNX1, ACER3, RPL31, LMOD1, SLC1A2, APC, ST6GALNAC6, PDPK1,
TMUB2, PREPL, TMEM184B, POP1, BRSK2, ZSWIM5, RNASE2, PRSS23, NET1, PLCH1, ANKRD22, LRRC8B, MAGEF1, DNAJA1, KIF21B, PMS2, HPN, ROBO4, ZNF609, CLEC2D, TTK, RPL22, ELOVL2, AMDHD2, DLEC1,
TFIP11, CTBP1, GATAD2B, VPREB1, EYA3, DLX2, ZFX, SAC3D1, SETD6, MCAM, PRDM2, CPEB1, CPSF7, HERPUD2, FAM222B, TIGD6, RBBP5, GARRE1, COMMD1, ALDOA, DKC1, PIEZO1, FAM76B, UCKL1, NSD3,
ZNF555, ATP6V1A, ARMC5, DIDO1, C3orf86P, ATP1A1, IL5, EXOSC7, GZMA, ZC3H3, MCIDAS, ALG11, DEPDC1B, STC2, TUBB2B, NSUN4, NAA38, ZNF41, FOXL3, GPR150, SASH1, PRR13, MTMR9, GSS, INO80B-WBP1,
RPL23A, ACSL6, VWF, TEKT5, HMBS, RAG1, ME1, SASS6, AVPR2, MRPS6, BRMS1L, TGIF2-RAB5IF, CDKL1, RIPOR1, PLPPR2, NUP85, TMEM243, EEF1A1, RNF111, TIGD7, SH3BP5L, BAMBI, PLEKHA7, HSF1, DYNC1LI2,
TSC22D1, RCSD1, MATN1, PITX3, WDR59, TTC32, ZNF484, TXNRD1, KLF10, ABCC5, RB1, PLXNB1, CAPZB, TRIQK, RHBDD3, PPP1CB, DNAAF19, TZMP1, RAB11B, LEFTY1, ADAMTS5, SNORC, HDGFL3, SNX4, SGO2,
MARCHF8, SP1, FN3KRP, RIPK2, PPP2R2C, NOC2L, IGHV6-1, AHR, MED10, IQCB1, CMTR1, SOWAHC, CHMP6, LYAR, CIT, NICOL1, UROC1, FFAR3, C2orf42, FCHO2, METTL14, CRYZ, GAB3, CCDC24, IL23R,
NUDCD3, TRAJ47, TIGD2, APBB1IP, CBL, BRWD3, HERC4, BAG1, ZNF562, PSTK, CLEC4D, CLIC1, SP100, ZNF765, RINL, XRCC5, SFMBT1, TMEM178B, HPCA, FRMD8, COPS8, TSPYL5, CUL2, PPP2R2A, RPS6,
PVALEF, SPTY2D1, TLCD4-RWDD3, ARSI, M1AP, TOR1A, RGPD8, GOLGA2, MINDY3, PITRM1, CD151, ITM2C, FAM81A, ACOT8, SERINC3, AP3S2, DNAAF2, TMEM69, SHBG, ASB4, SKIC3, SVIL, COL8A2, CFAP53, PCYT1B,
TRAJ17, HNRNPDL, VARS2, STOX1, PHF20, BIRC6, SART1, TOPORS, LRIG3, PPM1M, CERS5, EEA1, CASP1, CNOT10, PIP4K2A, BCL10, VPS50, ZNF264, UNK, COA7, FOXI1, ABCB7, GSTA3, RALBP1, CBX6,
DENND2D, PTPRK, TMOD1, FBXL4, DIAPH3, ID1, CCNL2, CNEP1R1, KLHL23, CYP4V2, MAD2L2, TXNDC5, FAM182B, EIF4G2, H3C1, SH3YL1, RNF222, AGFG1, MYOM1, MTMR14, BCS1L, MGST1, LGMN, TUBA1B, EIF4A1,
ANKZF1, ERGIC1, CCDC186, CCDC69, DNAI7, B3GALT4, LMO2, ALYREF, FITM2, WDR33, TRAP1, S1PR1, MED1, COL1A2, FKSG63, SDK1, LIMS1, FGFR4, BLTP2, PAPOLA, USP40, NHERF2, TMSB4X, TAF1B, LHCGR,
SDE2, UCHL1, DHRS7B, TRBV6-1, NHERF1, OPN3, NDUFS6, RAB5B, STAM, ABCF2, TRAJ46, BMP2K, RHOT2, RIMKLA, LRRC10B, SULT4A1, RRP7A, SMAD5, ZFP36L1, RMP64, DYNLL1, SLC35D1, SEPTIN6, RUFY3, RPL17,
CLEC17A, SPTBN5, HTR5A, CAMKK2, RCCD1, SLC16A3, P3H3, HSD17B11, PLXNA1, CCDC88C, SLA, CSRNP1, ZNF668, ZBTB11, RHBDF1, KANSL2, DHODH, TRAPPC9, MRPL11, SEC63, FBXW4, PSMG2, GZF1, SOX12, ATP2B4,
APAF1, OSGEPL1, GALNT14, PODNL1, ZC3H12D, UBE2Q1, C20orf203, KCNN1, UEVLD, MATCAP1, DAPK3, ATP13A4, FMN1, SOX21, CLN3, CLIC2, CD46, VAMP8, ZDHHC3, RBM48, SLC1A5, CD40, PPFIA1, CCSER1, PPM1B,
SEC61A2, RRM2, PSPH, FHAD1, OTUB1, REV1, RHCE, SIRPB1, JAM3, PURA, PMAIP1, H2BC4, RNF122, MOSPD2, FBRSL1, SFR1, CIDEB, HTR3A, SBSN, STIM1, RPS26, HASPIN, SZT2, NRCAM, CC2D1B,
RAD23B, NRBP2, IGLV5-45, ARNT2, BCL2L14, PPP1R14B, KLHDC1, ATOSA, CDC50A, IDUA, ADSS1, CBFA2T3, PSEN1, DLG4, PLIN3, MAN1A1, TET3, MCTP2, ADPRHL1, DTX4, GNA14, PAFAH1B3, PSME3, HMGN1, RCC1L,
SARS1, MAFB, FOXN2, PDS5A, ATP6V1D, PDE6G, PCNX3, FCF1, FASTKD4, TYRO3, SLC32A1, FAM43A, HDDC2, ZNF506, ANKRD13A, MRGBP, RBM7, TNFRSF13B, PIK3CG, SMARCC2, ZNF274, ABCA5, MCF2L, CD302, FCER2,
CCDC38, PRRT1, RNF141, SAV1, NR2C2AP, ZFYVE16, CERS1, TMC7, REL, MAZ, NCAPH, POU4F1, CASKIN1, PPT1, ZZEF1, AICDA, BCAS3, H2BC17, USP32, ST8SIA4, NFKBIE, UBE2L3, FBXO27, TEKT4, CPEB2,
ZNF564, MTMR10, FAM3B, TRAPPC11, MRPL2, RARA, VPS37C, HBQ1, ARPC1B, GAPVD1, PTGER1, GBF1, NOP53, SYBU, SPRYD7, LMO7, LGALS1, FBXO6, PTPN7, CTNS, LRRCC1, RAPGEF2, DIPK2A, ARID2, ABCA9,
DAB2IP, STAT5B, PSME4, MRPS7, EMD, PCMT1, FOXD3, TNIK, CMTM5, PLA2G15, EPC2, GPR176, PLCD4, KREMEN2, CDK16, YJU2, ARID3B, EPS8L1, ZSCAN30, PARD3, EDIL3, SUPT20H, RAP2B, UTP14A, UBXN2A,
PDE10A, RPS3, TEX36, TM9SF1, UNKL, KLHL17, AKIRIN1, TRMT13, WDR1, RCBTB1, DNAJB8, INTS2, AK3, STEAP1B, DCUN1D4, ANKRD28, EPB41L4B, RAB4A, AUH, FEM1B, DCAF7, ACBD4, ZBTB25, ICE2, EIF2A,
PLA1A, IRAK4, AGTPBP1, CMPK1, FAM162A, RNF213, SDCBP, CLU, CCDC9B, ZNF304, GATAD2A, NMD3, PAFAH2, TMEM131L, PRELID3A, TAF8, TRAJ59, ALKBH8, PIM2, ZBTB24, NR1D2, ADAMTS1, ASB7, SULT1B1, PTPN6,
SLCO5A1, NHLRC4, SENP6, ARL6, CIBAR2, DUSP2, RPL26L1, DENND5B, TMEM204, SLC16A5, NCOA1, RPTN, CST9, TAF4B, FBXO38, TRPC5OS, THOC7, YIF1A, RBM25, TP53BP1, NCOA2, MRPS11, INKA1, ZNF683, FMNL3,
WDR26, GFPT1, ZNF251, C8orf82, PSMC3, CASK, BCCIP, DEPDC5, NFIA, SLC49A4, ITGB8, ASXL3, PIK3R1, HSPB6, TLR10, COPRS, SNAI2, GLDN, CNOT11, SPMAP2, PTGR2, RNF32, VIRMA, RPP25L, ZBTB26,
GRB10, SPTAN1, MPP1, SUMO2, NCKIPSD, RAB8A, GMCL1, FBXO31, C1orf105, SNF8, ZNF804A, C1QL4, CAPN5, ZC3H12C, HSBP1, DNAJC25-GNG10, ZNF281, FHDC1, STK38L, ATP8B3, SLC5A5, ZNF81, NIPSNAP1, TNFSF11, CDK8,
HEATR1, ATOH8, NAA16, SARM1, EMC9, ALKBH6, CRACR2B, SPAG4, NOX3, PLIN4, PER1, RNF41, PGLYRP3, MEFV, KIAA1614, STAR, NDUFB1, TVP23B, HOOK3, PLA2G2D, STAU1, KCNK17, TGM5, AP3D1, RGS18,
TOR1AIP1, CNN3, BACH1, ZNF280C, PGBD2, CDK2AP2, SLC68A1, KCTD8, CAGE1, RPL35, KHSRP, NOD2, TNRC18, SLC1A7, MAG, GZMM, NR2E3, FNDC10, DHRSX, FASN, RPS6KA5, GET4, CTPS2, CD4, RNF113A,
TREML2, TOP3A, ONECUT1, RNF168, FBXO28, PTP4A2, PIP5KL1, TFR2, TMEM107, RAB9B, IL10RA, CLCA1, RHNO1, CCR4, BRD8, ERAP2, GPRC5C, TRAJ49, F12, CAMKK1, PIGY, GCC1, DNAJC2, PRPF4, TIMM29,
ZNF14, COL4A3, ROMO1, KCTD18, MPEG1, LARP1B, ASF1A, PTPRC, RAB14, CYTH2, VWC2, TUSC2, SLC29A2, TACC3, ZNF232, ARHGAP26, CRACR2A, ATP6V0A2, PGPEP1, SMYD5, SLFN13, C4orf46, INPP1, EEF1E1-BLOC1S5, CHD1L,
ICAM2, EXOC2, NFKBIA, BBLN, PAXX, IFI6, MRPS18B, FAM131B, MCRIP2, DNAJC14, CD207, FAM149B1, ZNF571, NTMT1, SIRT7, P4HTM, SUSD1, LIN54, LHPP, TMEM33, PTPA, RBBP6, SOX10, CFAP20DC, PRAM1,
PRR5L, COMMD6, CYB5R2, PRDX5, SMCR8, ZNF697, FAM219B, LRRC34, SPAAR, OAF, TMEM177, ZSWIM7, CENATAC, ITK, MYRIP, DZIP1L, NABP1, ZNF443, RBMX, GBP2, PKN3, SHLD1, IFI27L1, NFE2L2, GDPD5,
IRAG1, GTF2H5, COMMD9, CD48, CSGALNACT2, PRRT4, PLLP, TNPO3, HES7, MCM8, H2BC9, CORO7, ABHD2, FUCA2, BASP1, SBNO1, UNC93B1, TAP1, BTBD17, ATP5MK, SLC41A2, NDUFAF8, RALGDS, RALY, ITGA3,
RFK, EPHA2, CRYL1, ART1, METTL24, FERMT3, DNASE1L3, NDUFB6, CENPI, TSLIG3C, ZNF761, IRAK1BP1, AUNIP, UBE2E1, TMEM175, GRIN3B, GNPTG, MELK, GAS6, TCIRG1, ZBTB33, TSPAN18, ASIC3, PPP1R13B, PAK1,
PTTG1IP, CECR2, RAD23A, PHF13, UBOX5, AGFG2, HHAT, MAD2L1, NOP16, GNG2, CD37, CEBPD, FBXL5, GHRL, TMEM182, UBE2G1, ARL4D, TMEM52B, TMEM229B, MTUS2, RIOX2, ABCE1, SMG9, ADGRG3, ALDH5A1,
SRSF10, CHRM1, REEP2, FAM161A, RNF103, MEIS2, BNIP1, SLC39A5, BMP3, PITX1, KDM5A, CCR10, CNR1, CNTNAP2, HSPA14, RMC1, MITD1, NEB, PTPN1, SLC35D3, EPB41L2, SLC7A11, SLC4A8, SPOPL, LATS2,
GREB1L, CTDP1, DRG1, GPR137, MYL11, UNC13D, SLC6A4, CFL2, SVIP, TPI1, ANXA1, TICAM1, DUSP13B, MAN1A2, DNM1, MRS2, SPIB, METTL18, OTOA, RPIA, DPP9, FGD3, PRKAR1A, CHMP4A, CSTF2,
ADAM15, ST20, AMHR2, MSGN1, PCDHGC3, ZNF428, VIPAS39, CYP4F3, ANXA11, IFT46, FOXO1, PCID2, MFSD6, MAPK1, CCDC169, SERPINF1, ZNF169, CLIP4, IL23A, RNF139, HHEX, EVC2, BPNT2, NPEPL1, DOT1L,
SLC9A6, NUDT4, RIMOC1, ASNS, TTC39B, SNED1, DBI, EPS8, MGAT1, SARDH, CNIH1, CHPT1, PIGC, RDH10, RPS16, NRXN3, LMF2, FBXL17, NDUFV1, HSPA5, KCNF1, LEKR1, EBF3, GNPDA2, BIVM,
GRB2, SELPLG, ARHGAP9, TMEM9B, SMIM8, PLXND1, PLEKHM1, MAGIX, TIMM23, SRP9, MAN2C1, SSBP4, VPS54, NUP58, KCTD10, RILPL2, PRPSAP1, INTS8, LRRC43, DYNLT4, PNPLA8, XKR6, TRIM7, NDUFC1, KLF7,
CD93, IGFBP3, TJP2, FANCD2, RGS6, PDE3B, DENND5A, MRPS17, C17orf100, ACOX2, DNAH14, SLC6A16, ESRP2, TTF2, RALGPS1, EAF1, POMGNT1, MARCKSL1, PKP1, TCOF1, SIRT1, STIM2, ITGB7, HNRNPH1, NAA25,
GFOD1, CHSY1, CD276, PIBF1, PRR7, MCM6, ASB13, TRAJ31, NAIF1, CDK14, RASGRF2, GYS1, TBC1D2, TRAF7, B3GNT8, MKLN1, AK6, SH2B2, WDR86, BSDC1, CENPX, CLP1, DCLRE1A, BSG, TSPAN4,
NOS1, MIX23, DRC5, PAN2, MIDEAS, ARB2A, CHMP5, PTGES3L, IFITM5, TMEM212, QKI, NTHL1, SEC11A, BTBD9, ALK, GALNT10, NDUFB4, GMPPB, ASCC3, FAM78B, MLLT11, NXT2, COQ4, RPS20, ORC2,
ZNF879, HEYL, FAM222A, FAXDC2, OSBPL8, PRSS48, YTHDF2, RSBN1L, HAGHL, GINS1, IL20RA, E2F2, STEAP4, PRR18, GIMAP1, ZNF441, IDH3G, PYM1, ZMYM2, RBM33, ATXN7L3, FARP1, FBXO30, NQO2, TAGLN2,
FDXR, EEF1G, MTPAP, POC1A, PPP1CA, MZF1, ZNF212, CMTR2, CCL1, LEMD2, MARS2, ARL2BP, CRIPT, ZNF710, SLC66A1, H1-2, SHISA3, SOAT1, NFKB2, TMA16, ZC3H12A, P2RY2, APLP2, PDAP1, ATRN,
SF3A3, IGKV1D-8, ZNF273, USP3, TRPV4, STXBP5, HSCB, ZPR1, ATP1B3, RBFOX3, SARNP, SRSF12, GOT1, GPR161, ZP1, IL5RA, POU2F1, TRAPPC6A, SFTPC, ZNF766, SLC7A6, C9orf72, VCL, LTBP4, SEC22C,
RUVBL2, PHF10, HS2ST1, ZFAND5, ANXA3, RIMS2, SH2D5, HIVEP3, R3HCC1, INPP5K, GSPT1, PAK3, SRP54, UGP2, AARS1, NEK9, LUC7L3, SYNGR1, ARHGEF16, KLHL5, DENND11, LGI3, FKBP10, PPM1E, SOCS4,
DARS2, TP53INP2, TPM2, AVPI1, SNRPC, ZSCAN20, PRDX2, FANCM, ELANE, SCAMP4, GVQW3, SCAP, SLX9, FAM3A, UQCC6, TAF9, ARHGEF12, AASDH, TMEM14B, ZBTB7C, SLC12A8, IRAK2, ZNF324, ENOPH1, RAB2B,
DRC9, ZNF256, PEMT, ABHD3, STAU2, INO80C, HEPH, LRRC40, UBASH3B, RPRD2, NUP214, CBY1, WDR89, ZNF726, CUX2, MTCH1, WDR36, ZNHIT6, TANC1, TMEM272, KRABD5, ZNF93, SENP1, ECI2, UBA6,
SLC5A6, SCLT1, PTCH1, HEATR5B, FOLR3, UBQLN2, RNPEP, GDF9, RTL8C, PCSK5, SERPINH1, SLC29A3, STK35, SLC45A4, MRPS2, DVL2, HLA-B, FANCB, NXPH3, HRH3, FAM227A, PCM1, GALNT1, ANKRD27, BAIAP2L1,
ACSBG2, LONRF2, P3H2, LCNL1, ZNF449, RPL24, SLC1A4, KCNQ5, CLTB, WDR38, ZNF714, PRDX4, ACOX1, UBXN1, NFRKB, RAB18, TRIM4, IFNAR1, IQCN, WIPF2, MMP9, KDM4A, SELENOH, ARMH4, DOK3,
DZIP3, MAFA, PDCL3, BCL2L12, BORCS7-ASMT, CCT5, GINS3, FAAH2, ZBTB5, LCP2, SRSF3, ULK2, NICN1, HELB, FAM20B, GUSB, DDX24, CLEC10A, RASSF8, PROCA1, PELO, TM9SF2, ZNF319, GALNT11, TLCD3B,
TP53I11, JAGN1, NFASC, CACNA2D3, FHL3, RALGPS2, PER3, C16orf95, CYRIA, RUFY1, RPS7, SERTAD3, MAPK10, RAD21L1, KIN, THAP3, IGLV3-9, TK2, LCK, ZMYM6, PAWR, DOCK7, FHIT, HLF, KDM1A,
CCDC138, LIG4, MARVELD2, CHRND, PLS1, LIN7C, SHISA7, TPCN2, ZNF792, HSPA6, AMN1, SQSTM1, CYP26A1, ZBTB7B, PAQR4, ALDH1B1, ZDHHC24, N4BP2L1, LCOR, FBLN2, HOXC9, DNTT, ADAMTS3, STX17, ZDHHC18,
DZANK1, PDE4C, TAF6, PIGV, STRADA, ZNF124, ZNG1E, FBXO11, NPW, TYMS, SLC35G1, HMG20A, TPST2, RUSF1, SACK1E, HDGFL2, SP7, PARP15, MRPL39, FCRL6, ATAD5, ACADM, TEX19, TRAF3IP3, OBI1,
BPNT1, BRD2, FANCI, TATDN1, TRANK1, TIMCC, NCBP2AS2, GOT2, TELO2, ACSS1, RACGAP1, ARFGAP2, CYBC1, GPIHBP1, KLF3, DMAC2, FBXO8, KRAS, NEU1, THAP8, CRADD, SPSB2, TRIM45, TGFBR3L, ADCY6,
MYBL1, PPP2R1A, LRRC56, RND1, PRCP, ATIC, LAPTM4A, RAB27A, ANKRD53, GRK4, GRAMD2A, POLR3H, SERINC4, DAAM1, NIT1, MPHOSPH8, NECTIN2, LRRC26, SNX30, IFT122, SERHL2, ACTL6A, SYNJ2BP, SYT12, CASD1,
NTAN1, MCC, KHDC4, GPR34, PHACTR1, TAB2, RIPPLY3, P3H1, ARID3C, AAR2, CROCC, D2HGDH, C21orf58, RPP30, ARHGAP22, COG1, SPATA2
